Organism: Rattus norvegicus
Source: miEAA, GO Annotations indirect mature

microRNAs (1):
- rno-miR-132-5p

microRNA set: hair follicle maturation (GO:0048820)
